microRNA set: chr7 16321986 16343699
Species: Gallus gallus
Database: miEAA, miRBase Cluster precursor

microRNAs (3):
gga-mir-10b, gga-mir-1713, gga-mir-6624
